Organism: Mus musculus
Source: Alliance of Genome Resources disease annotations
Evidence codes: IEA electronic annotation

Associated genes (1):
- Camk2a (calcium/calmodulin-dependent protein kinase II alpha): implicated via orthology, IEA based on CAMK2A (Hsa)

Disease: autosomal dominant intellectual developmental disorder 53
An autosomal dominant intellectual developmental disorder that has material basis in heterozygous mutation in the CAMK2A gene on chromosome 5q32.
Identifier: DOID:0080228
Synonyms: autosomal dominant mental retardation 53; INTELLECTUAL DISABILITY, AUTOSOMAL DOMINANT 53; MRD53
Parent terms: is a autosomal dominant intellectual developmental disorder
